mRNA 5'-splice site recognition (GO:0000395)
Mus musculus, miEAA, GO Annotations indirect mature

microRNAs (9):
mmu-miR-181a-5p, mmu-miR-190a-5p, mmu-miR-203-3p, mmu-miR-24-3p, mmu-miR-26a-5p, mmu-miR-28a-5p, mmu-miR-362-5p, mmu-miR-466l-3p, mmu-miR-505-3p
